TG(16:1(9Z)/20:3n6/o-18:0)
Homo sapiens, Harmonizome dataset HMDB Metabolites of Enzymes

Link: http://www.hmdb.ca/metabolites/HMDB48830
Set type: metabolite
Association: protein-metabolite associations by manual literature curation
Measurement: association by literature curation

Genes (34):
LIPG, CD36, LPL, APOA5, DGAT2, APOA4, CPT1B, LIPA, PNLIP, PNPLA3, PLB1, MOGAT2, APOE, MGLL, CEL, APOC3, LIPC, LIPE, LIPF, CPT2, SLC27A1, APOB, DGAT1, PNLIPRP1, APOA1,
P4HB, MOGAT1, CES1, CETP, MOGAT3, PNPLA4, PNLIPRP2, MTTP, CPT1A
